Organism: Gallus gallus
Source: Gene Ontology annotations
Aspect: molecular function
Evidence codes: IBA biological aspect of ancestor; IEA electronic annotation; ISS sequence or structural similarity

Genes annotated directly (8):
- CENPJ (centromere protein J): enables, IBA; IEA
- TPPP2: enables, IEA; IBA
- IFT81 (intraflagellar transport 81): enables, IEA; IBA
- FYN (FYN proto-oncogene, Src family tyrosine kinase): enables, IEA; ISS
- TTLL4: enables, IBA; IEA
- AGTPBP1 (ATP/GTP binding protein 1): enables, ISS; IBA
- TPPP3: enables, IEA; IBA
- STMN1 (stathmin 1): enables, IBA; IEA

Genes annotated directly: enables, IEA (29):
CACYBP PPP1R42 KATNIP PRUNE1 CLASP2 LRRK2 PHF6 MAP1S MAP1A NEFL TPPP CLASP1 PARK2 STRBP CKAP5 MAP4 A0A8V0X304 KIF14 A0A8V1AEI1 TPR TBCC MAPT MAP2 DAG1 NUMA1
HDGFRP3 CEP135 CDK5RAP2 GJA1

Genes annotated directly: enables, IBA (16):
- AGBL2 (ATP/GTP binding protein like 2)
- AGBL5 (ATP/GTP binding protein like 5)
- DLEC1 (deleted in lung and esophageal cancer 1)
- NCALD (neurocalcin delta)
- STMN2 (stathmin 2)
- STMN3 (stathmin 3)
- STMN4 (stathmin 4)
- TBCA
- TCP10 (t-complex 10)
- TTLL1
- TTLL11
- TTLL2
- TTLL5
- TTLL6
- TTLL7
- TTLL9

Further genes annotated to more specific terms (227):
A0A8V0XZW9, A0A8V0YN14, A0A8V0Z166, A0A8V0ZE00, A0A8V1A093, A0A8V1A189, A0A8V1AH12, ABRAXAS1, ABRAXAS2, APC, APC2, ARHGEF2, ARL4C, BBS4, BCAS3, BLOC1S2, BRCA2, CAMSAP1, CAMSAP2, CAPN6, CAV3, CCDC181, CCDC66, CCDC69, CCDC88A,
CCP110, CCSAP, CCSER2, CENPE, CENPF, CENPV, CEP350, CEP44, CEP57, CEP70, CFAP100, CFAP144, CGN, CHP1, CLIP1, CLIP2, CLIP4, CRIPT, DCTN1, DCX, DIAPH3, DIP2B, DIXDC1, DLGAP5, DNAI7,
DNAL1, DNM1, DNM1L, DNM3, DRG1, DST, E1BRA4, EFHC1, EML3, EML5, EML6, ENKD1, EZR, FAM161A, FAM179B, FES, FEZ1, FGF13, FHDC1, FMN1, FMN2, FNTA, FTCD, GAPDH, GAS2L2,
GAS2L3, GAS8, GIT1, GLI1, GTSE1, HAUS6, HAUS8, HOOK1, HOOK3, HSPH1, HTT, IFT74, INO80, JAKMIP1, JAKMIP2, JAKMIP3, JMY, KATNA1, KATNAL1, KATNAL2, KATNB1, KATNBL1, KIF11, KIF12, KIF13A,
KIF13B, KIF15, KIF16B, KIF18A, KIF18B, KIF19, KIF1A, KIF1B, KIF20A, KIF20AL, KIF20B, KIF21A, KIF21B, KIF23, KIF24, KIF25, KIF26A, KIF26B, KIF27, KIF28P, KIF2A, KIF2B, KIF2C, KIF3A, KIF3B,
KIF3C, KIF4B, KIF5B, KIF5C, KIF6, KIF7, KIF9, KIFC1, KIFC2, KRIT1, LOC107050879, LOC107051263, LOC121108481, LOC417131, LRPPRC, LUZP1, MACF1, MACO1, MAP10, MAP1B, MAP1LC3B, MAP6, MAP7D2, MAPRE1, MAPRE2,
MAPRE3, MAST2, MID1, MID2, MTCL1, MTUS1, MX1, NAV3, NDC80, NDE1, NDEL1, NDRG1, NEDD1, NEIL2, NME8, NUF2, NUSAP1, OFD1, OGG1, OPA1, PAFAH1B1, PAK1, PDCD5, PEX14, PLK1,
POLB, PRC1, RAB11A, RACGAP1, RAD51D, RANBP10, RCC2, REEP2, RGS14, RMDN1, RMDN3, SAXO2, SAXO6, SBDS, SETD2, SKA1, SKA2P1, SKA3, SMC3, SOGA1, SOGA3, SPACA9, SPAG8, SPAST, SPATA4,
SPIRE1, SPIRE1L, SPIRE2, SPMIP6, STARD9, SYT11, TAOK1, TBCB, TBCD, TBCE, TBCEL, TOGARAM2, TPGS1, TRAF3IP1, TRIM54, TUBGCP2, TUBGCP3, TUBGCP4, TUBGCP5, TUBGCP6, VAPB, VASH2, VPS41, WASHC1, WDR90,
WHAMM, ZNF207

GO term: tubulin binding
Binding to monomeric or multimeric forms of tubulin, including microtubules.
Identifier: GO:0015631
Parent terms: is a cytoskeletal protein binding
Child terms with annotated genes: microtubule binding (206); alpha-tubulin binding (24); gamma-tubulin binding (20); beta-tubulin binding (21)
